# Mitochondrial Uncoupling

Organism: Homo sapiens
Source: Harmonizome dataset Reactome Pathways 2024
Set type: pathway
Association: protein-pathway associations from curated pathways
Measurement: association by literature curation

Genes (7):
- UCP1 (uncoupling protein 1)
- SLC25A4 (solute carrier family 25 member 4)
- SLC25A14 (solute carrier family 25 member 14)
- SLC25A27 (solute carrier family 25 member 27)
- UCP3 (uncoupling protein 3)
- UCP2 (uncoupling protein 2)
- PM20D1 (peptidase M20 domain containing 1)

Link: https://reactome.org/PathwayBrowser/#/R-HSA-166187
